Gene list: Piperazines
Species: Homo sapiens
Database: Harmonizome dataset CTD Gene-Chemical Interactions
Link: http://ctdbase.org/detail.go?type=chem&acc=D010879
Set type: chemical
Association: gene-chemical associations by manual literature curation
Measurement: association by literature curation

Genes (8):
ACHE DRD2 HTR2A HTR4 SIGMAR1 SLC10A1 SLC6A3 SLC6A4
